Transcription factor: ZFP30 (ZFP30 zinc finger protein)
Species: Homo sapiens
Database: ChEA3 tissue library, breast
Content: genes co-expressed with the factor in samples of this tissue

Co-expressed genes (300):
ZNF793 ZNF566 SCAI MAPKAPK5 MTO1 ZNF850 ZNF714 ZNF283 ZNF250 LRIG2 TYW5 ZNF891 ZNF766 ZFP14 ZNF765 ZNF829 SLC35E3 CTD-2245F17.3 ZNF674 METTL2B ZNF440 NANOG RPS6KA5 TSLIG3C ZNF483
ZNF708 SLC35A3 ZRANB3 ZNF549 ZNF383 CA5A XPNPEP3 AGO3 MMS22L RAD51D PLCXD1 TMEM116 TMEM192 ABRAXAS1 IRGQ TMEM67 CCDC125 ATP6V0A2 ZNF562 RP11-111M22.2 CA5B INTS6 LINC02210 ZNF8 AKAP5
ZNF430 GABPB2 ZNF669 AFG2A ZNF780B TVP23C CSPG4P12 ZNF726 ZNF445 HELB BMPR1A SPRYD4 DNAL1 SMAD2 TOR1AIP2 PAPOLG ZNF619 THAP6 ZNF519 SHPRH AP4S1 ZNF568 TPM3P9 PUS7L GPR82
ZNF100 XRCC2 MDM4 POU5F2 ATXN3 HINFP GTF2IRD2 GPALPP1 RP11-307A17.2 ZBTB25 ZYG11A CTD-2554C21.2 MORN3 DMAC2L C5AR2 ZNF396 ABHD18 UBXN2A ZNF665 ZNF570 ZNF675 ZNF713 ZBTB37 ZNF253 ASB3
ZNF506 DRAXIN USP8 MITD1 TCEANC2 EXOSC6 DPY19L3 ALG11 ACBD7 HAUS3 ZNF681 ZNF605 MCF2L2 DGKH IDO2 CHST12 ZNF124 FBXO22 MPV17L FAM221A ZNF546 SAR1B SLC25A16 ZNF280D RP11-252A24.2
KLRD1 YIPF4 OLA1P3 CCDC122 ACOT11 XIAP CATSPERG UEVLD TCF23 ZNF724 MGA N4BP2L2 SLFN12L CFLAR VPS13B ZNF28 DDX50P1 EFCAB11 ZNF567 ZC3H14 DAPK2 CYP17A1 PPIP5K2 ZNF397 MCM9
ZNF556 ZNF791 ANKLE2 SAG METTL6 INTU ANKRD44 CACNB4 SETDB2 ZNF429 ZNF329 ZNF321P GEMIN6 EYS NOPCHAP1 IPO5P1 RPAIN ZNF607 CCDC30 C2orf92 ZNF268 ZNF844 PEX26 ZNF419 GTPBP10
WDR17 ZNF451 C2CD3 ZNF780A POLR1HASP WDPCP KRABD5 ZNF431 RP11-169L17.3 ZNF260 PPP5D1P TMEM68 CACNG8 USP37 C2orf81 ZNF492 ODF2L IRAK1BP1 TMEM236 MPHOSPH9 NMNAT1 ZNF789 ZNF772 ZKSCAN3 ATAD2B
DLEU1 PCBD2 FAM227A FGF13 CEP78 SCAND2P CNR2 RNF115 FRK PSPN LRRC57 ZNF225 RASEF CCDC142 CYP20A1 ZNF154 ZNF564 SNX29P2 MEIOC MORC4 RP11-551L14.4 FCAR NPHP3 IZUMO1 CYP3A5
DTWD2 ZBTB3 SMIM8 GK5 SEC14L6 KIAA1958 RSPH10B2 SLC16A10 ZNF85 DNAJC24 QTRT2 ZNF611 E2F5 ZNF345 SULT1B1 CLNK HYKK CFAP221 CIBAR1P2 ZNF738 GEN1 TBC1D32 WDR31 TOGARAM2 HAP1
ZSCAN2 FAAP24 CCDC38 TMEM212 VSIG1 ACTR3C H2BC26 ZBTB8B ARSG LYRM7 FTO CYB5R5 KCTD18 IFT38 CLN5 SANBR AC156455.2 RP11-33B1.1 ZNF554 RP11-648O15.1 CNKSR3 ATF7IP2 CEP135 ZNF670-ZNF695 ZNF525
ANKRD36BP2 LCLAT1 C6orf163 RP11-2I17.1 MSH5 CDKL5 C17orf75 KIR3DX1 GSG1 RP13-198D9.4 PHLPP2 CATSPER2 GVQW1 ASPA CYB5R4 ZNF487 WTIP LRP2BP SLC71A3P AC136289.1 ZNF490 DACT3 MSANTD1 THADA RPAP2
